Hematopoietic cells, Embryoid body
Mus musculus, singleCellBase

Papers: Single cell transcriptome dynamics from pluripotency to FLK1+_esoderm
Tissue: Embryoid body

Markers, PMID 31740535 (43):
- Fth1 (ferritin heavy polypeptide 1)
- Ctsh (cathepsin H)
- Fli1 (Fli1 proto-oncogene, ETS transcription factor)
- AA465934 (expressed sequence AA465934)
- Etv2 (ets variant 2)
- Crip2 (cysteine rich protein 2)
- Ecscr (endothelial cell surface expressed chemotaxis and apoptosis regulator)
- Exoc3l (exocyst complex component 3-like)
- Aplnr (apelin receptor)
- Egfl7 (EGF-like domain 7)
- Clic1 (chloride intracellular channel 1)
- Ebf1 (early B cell factor 1)
- Fgf3 (fibroblast growth factor 3)
- Gadd45g (growth arrest and DNA-damage-inducible 45 gamma)
- Dusp2 (dual specificity phosphatase 2)
- Cd59a (CD59a antigen)
- Inka1 (inka box actin regulator 1)
- Creg1 (cellular repressor of E1A-stimulated genes 1)
- Cd9 (CD9 antigen)
- Fn1 (fibronectin 1)
- Col18a1 (collagen, type XVIII, alpha 1)
- Herc1 (HECT and RLD domain containing E3 ubiquitin protein ligase family member 1)
- Ets1 (Ets proto-oncogene 1, transcription factor)
- Hhex (hematopoietically expressed homeobox)
- Bambi (BMP and activin membrane-bound inhibitor)
- Apoe (apolipoprotein E)
- Ca4 (carbonic anhydrase 4)
- Gchfr (GTP cyclohydrolase I feedback regulator)
- Atp2b1 (ATPase, Ca++ transporting, plasma membrane 1)
- Gngt2 (guanine nucleotide binding protein (G protein), gamma transducing activity polypeptide 2)
- Id3 (inhibitor of DNA binding 3)
- Cbfa2t3 (CBFA2/RUNX1 translocation partner 3)
- Gata2 (GATA binding protein 2)
- Aprt (adenine phosphoribosyl transferase)
- Arpc1b (actin related protein 2/3 complex, subunit 1B)
- Calm2 (calmodulin 2)
- Cited2 (Cbp/p300-interacting transactivator, with Glu/Asp-rich carboxy-terminal domain, 2)
- Ccnd1 (cyclin D1)
- Amot (angiomotin)
- Col4a2 (collagen, type IV, alpha 2)
- Ablim1 (actin-binding LIM protein 1)
- Ddah2 (DDAH family member 2, ADMA independent)
- F2r (coagulation factor II thrombin receptor)
